IgA glomerulonephritis
Caenorhabditis elegans, Alliance of Genome Resources disease annotations

A glomerulonephritis characterized by build up of IgA antibody in the glomerulus.

Identifier: DOID:2986
Synonyms: Berger's disease; Berger's IgA or IgG nephropathy; Berger disease; Bergers Disease; focal glomerulonephritis; Glomerulonephritides, IGA
Parent terms: is a glomerulonephritis; is a autoimmune disease
Evidence codes: IEA electronic annotation

Associated genes (20):
- srp-7 (Serpin domain-containing protein): implicated via orthology, IEA based on SERPINB7 (Hsa)
- metr-1 (putative methionine synthase): implicated via orthology, IEA based on MTR (Hsa)
- bre-4 (Beta-1,4-N-acetylgalactosaminyltransferase bre-4): implicated via orthology, IEA based on B4galt1 (Mmu)
- acn-1 (Inactive angiotensin-converting enzyme-related protein): implicated via orthology, IEA based on ACE (Hsa)
- wrt-6 (Warthog protein 6 N-product): marker via orthology, IEA based on SHH (Hsa)
- paf-2 (Platelet-activating factor acetylhydrolase homolog 2): implicated via orthology, IEA based on PLA2G7 (Hsa)
- srp-8 (Serpin domain-containing protein): implicated via orthology, IEA based on SERPINB7 (Hsa)
- pat-3 (Integrin beta pat-3): marker via orthology, IEA based on ITGB1 (Hsa)
- wrt-7 (Warthog protein 1): marker via orthology, IEA based on SHH (Hsa)
- sta-1 (Signal transducer and activator of transcription 1): implicated via orthology, IEA based on STAT4 (Hsa)
- add-2 (Adducin-related protein 2;Class II aldolase/adducin N-terminal domain-containing protein): implicated via orthology, IEA based on ADD1 (Hsa), ADD2 (Hsa)
- daf-2 (Insulin-like receptor subunit beta;Protein kinase domain-containing protein;receptor protein-tyrosine kinase): implicated via orthology, IEA based on IGF1R (Hsa)
- paf-1 (1-alkyl-2-acetylglycerophosphocholine esterase): implicated via orthology, IEA based on PLA2G7 (Hsa)
- let-805 (Fibronectin type-III domain-containing protein;SHOCT domain-containing protein): marker via orthology, IEA based on FN1 (Hsa)
- add-1 (Adducin-related protein 1;Class II aldolase/adducin N-terminal domain-containing protein): implicated via orthology, IEA based on ADD1 (Hsa), ADD2 (Hsa)
- wrt-1 (Warthog protein 1 N-product): marker via orthology, IEA based on SHH (Hsa)
- otub-1 (Ubiquitin thioesterase otubain-like): marker via orthology, IEA based on OTUB1 (Hsa)
- wrt-4 (Warthog protein 4 N-product): marker via orthology, IEA based on SHH (Hsa)
- zmp-5 (Peptidase metallopeptidase domain-containing protein): marker via orthology, IEA based on Mmp14 (Rno)
- wrt-8 (Warthog protein 8 N-product): marker via orthology, IEA based on SHH (Hsa)
